DSTN (Homo sapiens): relations recorded in curated interaction databases

DSTN interacts with AAR2 (BioGRID) [PMID 28515276]; ABAT (BioGRID) [PMID 26344197, 35831314]; ACE2 (BioGRID) [PMID 34709727]; ACOT7 (BioGRID) [PMID 35831314]; ACTA1 (BioGRID) [PMID 8399167]; ACTB (IntAct/BioGRID/HPRD) [PMID 16189514, 25416956, 29892012, 31515488, 32296183, 35271311]; ACTG1 (IntAct/BioGRID/HPRD) [PMID 8399167, 16189514, 25416956, 31515488, 32296183]; ADSS2 (BioGRID) [PMID 27684187]; AGR2 (BioGRID) [PMID 30575818]; AKAP1 (BioGRID) [PMID 34079125]; AKT2 (IntAct/BioGRID) [PMID 34591612]; ALDH4A1 (BioGRID) [PMID 26344197, 31536960]; ATP5PD (IntAct/BioGRID) [PMID 30021884]; BAP1 (BioGRID) [PMID 35446349]; BRD4 (BioGRID) [PMID 32416067]; BSG (BioGRID) [PMID 34709727]; BTF3 (BioGRID) [PMID 33644029]; CDK2 (BioGRID) [PMID 21319273]; CDK9 (BioGRID) [PMID 26209609]; CFL1 (BioGRID) [PMID 33961781, 35831314]; CFL2 (IntAct/BioGRID) [PMID 25416956, 31515488, 32296183, 35831314]; CFTR (IntAct/BioGRID) [PMID 26618866, 29924966, 31324722, 35156780]; CLPP (BioGRID) [PMID 32628020]; COA6 (BioGRID) [PMID 31536960]; COIL (BioGRID) [PMID 34079125].
DSTN interacts with CRIP1 (BioGRID) [PMID 26344197]; CROT (BioGRID) [PMID 22939629]; CUL3 (BioGRID) [PMID 35563538]; DAPK1 (IntAct/BioGRID) [PMID 32707033]; DDRGK1 (BioGRID) [PMID 32807901]; DNAJB12 (BioGRID) [PMID 22939629]; DNPH1 (BioGRID) [PMID 22939629]; DPP3 (BioGRID) [PMID 22939629]; DTX4 (BioGRID) [PMID 32937373]; EED (BioGRID) [PMID 24457600]; EFTUD2 (BioGRID) [PMID 28515276]; EGLN3 (BioGRID) [PMID 26972000]; EIF1B (IntAct) [PMID 17353931]; ENG (IntAct/BioGRID) [PMID 31540324]; ESR1 (BioGRID) [PMID 33731348]; ESR2 (BioGRID) [PMID 29509190]; ETFB (BioGRID) [PMID 35831314]; EZH2 (BioGRID) [PMID 36517590]; FABP3 (BioGRID) [PMID 31536960]; FAHD2A (BioGRID) [PMID 31536960]; FKBP2 (BioGRID) [PMID 31536960]; FMR1 (IntAct) [PMID 32525608]; FOXA1 (BioGRID) [PMID 27926873]; FSCN1 (BioGRID) [PMID 31298480]; G3BP1 (BioGRID) [PMID 26777405].
DSTN interacts with GFUS (BioGRID) [PMID 22939629]; GH1 (IntAct) [PMID 17353931]; GLTP (BioGRID) [PMID 35831314]; GSK3B (HPRD) [PMID 11524435]; GSTK1 (BioGRID) [PMID 31536960]; HEXIM1 (BioGRID) [PMID 29845934]; HIBCH (BioGRID) [PMID 26344197]; HSPA5 (HPRD) [PMID 12514190]; HSPA8 (BioGRID) [PMID 32687490]; HSPB8 (BioGRID) [PMID 22939629]; HSPE1 (BioGRID) [PMID 26344197]; HTRA2 (BioGRID) [PMID 26344197]; IDH2 (BioGRID) [PMID 31536960]; IGF2R (BioGRID) [PMID 35831314]; IGFBP7 (BioGRID) [PMID 22939629]; IKBKE (IntAct) [PMID 17353931]; ISG15 (BioGRID) [PMID 16815975]; ISOC2 (BioGRID) [PMID 31536960]; ITGB1 (BioGRID) [PMID 22939629]; ITSN1 (BioGRID) [PMID 22939629]; JUN (IntAct) [PMID 25609649]; KIF14 (BioGRID) [PMID 31586073]; KYNU (BioGRID) [PMID 26344197]; LAMTOR1 (BioGRID) [PMID 34079125]; LAMTOR5 (BioGRID) [PMID 22939629].
DSTN interacts with LCK (BioGRID) [PMID 34079125]; LDHA (BioGRID) [PMID 26344197]; LDHAL6A (BioGRID) [PMID 26344197]; LDHB (BioGRID) [PMID 26344197]; LGALS3 (BioGRID) [PMID 31536960]; LIMD1 (BioGRID) [PMID 22939629]; LRRK2 (IntAct) [PMID 31046837]; LYPLAL1 (BioGRID) [PMID 31536960]; MAPT (IntAct) [PMID 35063084]; MCFD2 (BioGRID) [PMID 22939629]; MCM2 (BioGRID) [PMID 25963833]; MCM7 (BioGRID) [PMID 22939629]; MDP1 (BioGRID) [PMID 22939629]; MEGF10 (HPRD) [PMID 12421765]; MEMO1 (BioGRID) [PMID 26344197]; MIF (BioGRID) [PMID 26344197]; MSRB2 (BioGRID) [PMID 35831314]; MYC (BioGRID) [PMID 29467282, 35013218]; MYCN (BioGRID) [PMID 35013218]; MYG1 (BioGRID) [PMID 22939629]; MYH11 (BioGRID) [PMID 22939629]; MYH9 (IntAct/BioGRID) [PMID 26496610]; MYO18A (IntAct/BioGRID) [PMID 26496610]; MYO1C (IntAct/BioGRID) [PMID 26496610]; NME2 (BioGRID) [PMID 26344197, 35831314].
DSTN interacts with NMI (BioGRID) [PMID 22939629]; NPM1 (BioGRID) [PMID 23402259]; OTUB1 (BioGRID) [PMID 22939629]; OTULIN (BioGRID) [PMID 22939629]; PALLD (BioGRID) [PMID 22939629]; PARK7 (BioGRID) [PMID 31536960]; PCBP1 (BioGRID) [PMID 26344197]; PDLIM5 (BioGRID) [PMID 22939629]; PEX19 (BioGRID) [PMID 22939629]; PEX3 (BioGRID) [PMID 34079125]; PIEZO1 (BioGRID) [PMID 22939629]; PIH1D1 (BioGRID) [PMID 28515276]; PINX1 (IntAct) [PMID 17353931]; PIR (BioGRID) [PMID 26344197]; PLEKHA4 (BioGRID) [PMID 31091453]; POMP (BioGRID) [PMID 22939629]; PPP1CB (IntAct/BioGRID) [PMID 26496610]; PPP4R2 (BioGRID) [PMID 22939629]; PRDX5 (BioGRID) [PMID 26344197]; PRKN (BioGRID) [PMID 32929329, 35256949]; PSMD9 (BioGRID) [PMID 22939629]; PTMA (BioGRID) [PMID 22939629]; PTMS (BioGRID) [PMID 22939629]; PUM1 (BioGRID) [PMID 22939629]; PXN (BioGRID) [PMID 22939629].
DSTN interacts with RARA (BioGRID) [PMID 23402259]; RNF113A (BioGRID) [PMID 35819319]; RNF114 (BioGRID) [PMID 22939629]; RNH1 (BioGRID) [PMID 22939629]; RRBP1 (BioGRID) [PMID 17353931]; S100A9 (BioGRID) [PMID 22939629]; SAMHD1 (BioGRID) [PMID 31797533]; SCARB2 (IntAct/BioGRID) [PMID 30833792]; SEC23IP (BioGRID) [PMID 22939629]; SEC24A (BioGRID) [PMID 22939629]; SGTA (BioGRID) [PMID 22939629]; SH3BGRL (IntAct/BioGRID) [PMID 31980649]; SHBG (BIND/BioGRID/HPRD) [PMID 15862967]; SLIRP (BioGRID) [PMID 22939629]; SMAD9 (BIND/IntAct/BioGRID/HPRD) [PMID 15231748]; SMU1 (BioGRID) [PMID 37689310]; SOD1 (IntAct/BioGRID) [PMID 26344197, 29128334]; SOD2 (BioGRID) [PMID 31536960]; SP100 (BioGRID) [PMID 22939629]; SPHK1 (IntAct) [PMID 25216046]; SPR (BioGRID) [PMID 26344197]; SRSF2 (BioGRID) [PMID 22939629]; SSH1 (BioGRID) [PMID 11832213]; ST13 (BioGRID) [PMID 26344197]; STAT6 (BioGRID) [PMID 22939629].
DSTN interacts with STMN2 (BioGRID) [PMID 22939629]; SVIL (BioGRID) [PMID 33961781]; SWSAP1 (IntAct) [PMID 31665741]; TAX1BP1 (IntAct/BioGRID) [PMID 25416956, 32296183]; TESK2 (HPRD) [PMID 11418599]; TKT (BioGRID) [PMID 31536960]; TNIK (IntAct) [PMID 17353931]; TOM1L2 (BioGRID) [PMID 22939629]; TPI1 (BioGRID) [PMID 26344197]; TPM2 (BioGRID) [PMID 22939629]; TRIM37 (BioGRID) [PMID 33194618]; TRIM67 (BioGRID) [PMID 36215168]; TST (BioGRID) [PMID 31536960]; TTC1 (BioGRID) [PMID 22939629]; TUBA1C (BioGRID) [PMID 22939629]; UBA3 (BioGRID) [PMID 22939629]; UBE2B (BioGRID) [PMID 22939629]; UBE3A (BioGRID) [PMID 29511261]; UNK (BioGRID) [PMID 22939629]; URM1 (BioGRID) [PMID 22939629]; VCP (BioGRID) [PMID 22939629]; VHL (BioGRID) [PMID 35205757]; VIRMA (BioGRID) [PMID 29507755]; WDR1 (BioGRID) [PMID 26344197]; ZFYVE19 (BioGRID) [PMID 22939629].
DSTN interacts with ZRANB1 (BioGRID) [PMID 35944360].